Organism: Rattus norvegicus
Source: NCI-Nature Pathway Interaction Database, Enrichment Map gene sets
Note: members projected from human orthologs

Genes (54):
Col6a2, Tgm2, Vegfa, Col11a2, Col1a1, Jam2, Itga5, Plau, Vtn, Lama1, Mdk, Col11a1, Thbs2, Lamc2, Col2a1, Itga9, Cd81, Fga, Itgb1, Lama3, Lama4, Cspg4, Itga4, Col5a1, Lama5,
Fgg, Itga1, Lamb3, Col1a2, Fbn1, Itga3, Itga8, Lamb1, Col4a3, Fgb, Col18a1, Itgav, Col3a1, Col4a1, Vcam1, Itga7, Col5a2, Igsf8, F13a1, Spp1, Itga2, Lama2, Col4a5, Cd14, Itga6,
Lamc1, Itga11, Lamb2, Fn1

Pathway: Beta1 integrin cell surface interactions
